microRNA set: Ddi2
Species: Mus musculus
Database: miEAA, miRTarBase mature

microRNAs (1):
mmu-miR-34b-5p
